Compound: pilocarpine
Species: Homo sapiens
Database: Probes & Drugs

Targets (16):
- CHRM1 (cholinergic receptor muscarinic 1): agonist, partial agonist; biochemical pActivity 5.1; cellular pActivity 5.95
- HTR2A (5-hydroxytryptamine receptor 2A): biochemical pActivity 5.33
- LMNA (lamin A/C): biochemical pActivity 6.38
- CYP2A6 (cytochrome P450 family 2 subfamily A member 6): biochemical pActivity 5.48
- CNR1 (cannabinoid receptor 1): biochemical pActivity 4.79
- CHRM5 (cholinergic receptor muscarinic 5): biochemical pActivity 5.98
- CYP3A4 (cytochrome P450 family 3 subfamily A member 4): biochemical pActivity 4.9
- MAPT (microtubule associated protein tau): biochemical pActivity 4.65
- PMP22 (peripheral myelin protein 22): biochemical pActivity 4.02
- CYP2A13 (cytochrome P450 family 2 subfamily A member 13): biochemical pActivity 5.68
- MACHR-A: biochemical pActivity 5.54
- CHRM3 (cholinergic receptor muscarinic 3): biochemical pActivity 5.98
- BLM (BLM RecQ like helicase): biochemical pActivity 8.55
- CHRM2 (cholinergic receptor muscarinic 2): agonist, partial agonist; biochemical pActivity 4.9; cellular pActivity 5.17
- CHRM4 (cholinergic receptor muscarinic 4): partial agonist; biochemical pActivity 5.2; cellular pActivity 5.48
- KDM4E (lysine demethylase 4E): biochemical pActivity 4.6
